Organism: Homo sapiens
Source: Harmonizome dataset TargetScan Predicted Conserved microRNA Targets
Set type: microRNA
Association: target gene-microRNA associations predicted using conserved miRNA seed sequences
Measurement: association by computational motif search

Genes (406):
TCF7L2 ARK2N SRSF10 ECPAS REV1 ELK4 B3GALNT2 VHL CSTF2T TCF3 EFCAB14 WIF1 CILK1 TDRKH APOLD1 FAM222B CALM1 RPRD1B HEG1 ZNF3 IGSF3 ZNF704 CDK8 TLR2 MTMR2
CTTN RTL4 ZNF629 TRAM1 DDIT4 CEP350 CHFR WLS SLC6A9 STOX2 CNOT6 SH3PXD2B ELAVL2 DCDC1 AJAP1 PLEKHA6 GATA4 SESN2 DNAJB14 KCNH8 MARK1 EAF1 PAPOLG SOS2 NUFIP1
NUDT21 ANAPC16 ITGA3 CD2AP UBAP2 CDK5R1 POU3F2 BEAN1 FAM167A FOXP1 CDK19 PTBP2 HNRNPA0 ZBTB5 SEMA6D DPYSL5 FOXP2 LNX2 FAM120A KCTD6 RYR2 CCNT2 AP3M1 TNIP1 CSF3
SOX1 TIPRL PKIA ETS1 FGA HDGF SOX4 DTX3 SP1 NEXMIF PITPNB GABRA1 FAM161A PGGT1B CRY2 HYOU1 TOX ANXA11 FBXL20 LYRM7 TP53INP2 NCK2 SAP130 FBN2 GTF2A2
PATZ1 RIC8B NFIB STAMBP TRABD2B TCF12 IPMK NOVA1 GNS CHERP HOXB7 TSPAN5 CLINT1 PBX3 PDK3 GRM1 RBFOX1 MARVELD1 IP6K1 SERINC5 WNT1 YPEL3 PPIA POMGNT2 DHX15
BCL9 SAXO2 SYNPO2L CUX1 RUNX2 NFATC3 ATP1B1 BBX DCAF12 PCMTD1 NSUN7 ANO1 NTF3 PIEZO2 KIT FPGT TP53INP1 BORCS6 GTF2B HECTD2 PLEKHA2 DAB2IP H3-3A CRABP2 FNDC3A
TCF4 GABBR2 PTBP3 DKK2 RNPS1 TET3 CNTLN RFX7 ZFP36 NRG1 NRK SEC62 ZNF652 CBL BICDL1 DMRT3 KDR PLCG1 DPYSL4 SEC23IP RTF1 TERF2 WSB2 PDIK1L RNF44
DCX PDPK1 TMCC1 MIA3 STAM ANGPTL2 WNK3 SH3BP4 TP53BP2 JAKMIP3 ARK2C CDKN1B IRF2 ZFPM2 XPO4 PEG10 EIF2S3 AIDA KLHL24 PPP3R1 TXLNA CACNB4 MYLIP SDC2 NDST3
ARNT PHACTR4 EEF1AKMT2 ARL6IP1 PCDHAC2 PCDHAC1 PCDHA6 PCDHA1 PCDHA7 TIPARP PCDHA3 CASZ1 PCDHA10 PCDHA4 PCDHA5 PCDHA13 TPM3 PCDHA11 FGF14 PCDHA12 PCDHA8 PCDHA9 PCDHA2 CHD5 SMOX
ZMYM2 CNOT2 PDGFA S100PBP LGALSL IGDCC4 ARHGEF7 RGS6 FOXN2 NFAT5 GPBP1 GPM6A BCL2L11 SLITRK5 PCDH9 CHSY1 CDH2 ATOSA CIT PAIP2 RBMS1 C3orf70 SV2A DPP8 BMF
NUFIP2 HOXA7 DCUN1D4 CMIP WEE1 ITGB8 SYT10 WWC2 MAP3K13 ZNF385A MBD2 LYSMD1 PRKRA ZIC1 BAZ2B LHFPL2 IPO7 BRWD1 NR5A2 MIER3 UBE2J1 DCAF7 TPBG ZNF618 ZDHHC17
MRE11 CAPRIN1 ZFAND5 HIPK1 ATG7 FOS PIK3R1 CD4 FRS2 PNRC2 GALNT18 SRSF2 TLE3 UBN2 ATP2B2 ZFP36L2 ASPH SLITRK4 MCC MEGF9 QKI CLSTN1 RAB22A RANBP2 PLXND1
CPEB3 SRCIN1 BMERB1 INPP5A HMG20A UPF1 SOCS3 POU2F1 GRB10 MIDN SOCS1 NANOS1 MMP24 MON2 CCM2L CDR2L ZFYVE16 TRAM2 SMG6 BRWD3 ACVR2B DNM3 SLC4A4 TIMP2 GABRB2
PHC2 ST8SIA1 RBFOX2 RUNX1T1 USP30 HNRNPU MARCKS MLLT6 FOXO3 PPARGC1B C2CD2 SPPL3 INO80D CMTM4 PDE4A YTHDC1 PPP2R2A DNAAF9 AKAP13 RIMS3 MYO10 DDX6 TBC1D22B PRUNE1 CDKN1C
SMARCA5 MTCL3 KIAA0408 NDFIP1 HDX TFAP2A ERBB4 BEND4 ETS2 PTPN3 AAK1 MXD1 DENND1B GIT1 PCGF3 ATXN1 E2F2 IKZF4 ARPP19 SYT11 APPBP2 MOSMO HIPK2 NCOA7 SHROOM4
VAPB AKT3 KBTBD6 ESR1 MEX3A RAB27B TNRC6C DYRK1A GAB1 SPATS2L ANKRD52 FNDC3B DNAL1 DCLK1 TRPS1 SOX11 IGF1 VASH1 SNX29 ARFGEF3 PLEKHM3 AGPS SLC1A2 RNF41 KCNA1
DICER1 PTPRT MCTP2 STC1 DLG2 NALF2

Gene list: hsa-miR-548v
Link: http://www.targetscan.org/cgi-bin/targetscan/vert_70/targetscan.cgi?mirg=hsa-miR-548v
